Dermanura gnomus: curated Gene Ontology annotations
Source: UniProt-GOA
Evidence codes: ISS sequence or structural similarity

mitochondrial inner membrane (cellular component, GO:0005743)
- MT-CYB (Cytochrome b): located in, ISS
